# silver ion transmembrane transport

Organism: Homo sapiens
Source: Gene Ontology annotations
Aspect: biological process
Evidence codes: IDA direct assay; IEA electronic annotation; ISS sequence or structural similarity

The directed movement of silver (Ag+) ions across a membrane.

Genes annotated directly (1):
- SLC31A1 (solute carrier family 31 member 1): involved in, IDA PMID:20569931; ISS; IEA

Identifier: GO:1902601
Parent terms: is a silver ion transport; is a monoatomic cation transmembrane transport
